Ferroptosis suppressors, FerrDb: gene and evidence
Organism: Homo sapiens

FAM120A: FAM120A deficiency improves resistance to cisplatin in gastric cancer by promoting ferroptosis [FAM120A promotes SLC7A11, SLC7A11 inhibits Ferroptosis; validated; PMID 38565940]
LINC00942: LINC00942 inhibits ferroptosis and promotes the proliferation of HCC cells [LINC00942 promotes SLC7A11, SLC7A11 inhibits Ferroptosis; validated; PMID 38353724]
NADK: Knockdown of NADK promotes the ferroptosis of LUAD cells [NADK promotes NADPH, NADPH promotes FSP1, FSP1 inhibits Ferroptosis; validated; PMID 38700533]
LINC02936: LINC02936 inhibits ferroptosis and promotes tumor progression by up-regulating CP expression [LINC02936 promotes CP, CP inhibits Ferroptosis; validated; PMID 38385087]
PCYT1A: PCYT1A deficiency disturbs fatty acid metabolism and induces ferroptosis in the mouse retina [PCYT1A promotes GPX4, GPX4 inhibits Ferroptosis; validated; PMID 38858683]
RACK1: Knockdown of Rack1 induces ferroptosis in intestinal epithelial cells [RACK1 inhibits P38, P38  inhibits Nqo1, Nqo1 promotes GPX4, GPX4 inhibits Ferroptosis; validated; PMID 38523594] RACK1 inhibits ferroptosis of cervical cancer by enhancing SLC7A11 core-fucosylation [RACK1 inhibits miR-1275, miR-1275 inhibits FUT8, FUT8 promotes SLC7A11, SLC7A11 inhibits Ferroptosis; validated; PMID 39356381]
tRF3-IleAAT: In conclusion, tRF3-IleAAT inhibits ferroptosis by targeting ZNF281, resulting in the mitigation of ECM synthesis in DKD models, suggesting that tRF3-IleAAT may be an attractive therapeutic target for DKD [tRF3-IleAAT inhibits ZNF281, ZNF281 promotes Ferroptosis; validated; PMID 38286833]
ZNF384: ZNF384 confers the resistance of glioma cells to TMZ through inhibition of ferroptosis by positively regulating MGST1 expression [ZNF384 promotes MGST1, MGST1 inhibits Ferroptosis; validated; PMID 38824270]
LINC02086: LINC02086 inhibits ferroptosis and promotes malignant phenotypes of pancreatic cancer via miR-342-3p/CA9 axis [LINC02086 inhibits miR-342-3p, miR-342-3p inhibits CA9, CA9 inhibits Ferroptosis; validated; PMID 38438595]
LIN28A: Altogether, this study reveals that LIN28 may exert neuroprotective effects by inhibiting the miR-142-5p expression and suppressing ferroptosis in hippocampal neurons induced by Mg2+-free via increasing GPX4 expression [LIN28A inhibits miR-142-5p, miR-142-5p inhibits GPX4, GPX4 inhibits Ferroptosis; validated; PMID 38217758]
YEATS4: Here, through genome-wide CRISPR-Cas9 screenings, we identify GAS41 as a repressor of ferroptosis [YEATS4 promotes NRF2, NRF2 inhibits Ferroptosis; validated; PMID 38514704]
PAX8: Additionally, we found that PAX8 inhibited ferroptosis in ovarian cancer cells [PAX8 promotes GPX4, GPX4 inhibits Ferroptosis; validated; PMID 38853202]
TRAPPC1: Trappc1 intrinsically prevents ferroptosis of naive T cells to avoid spontaneous autoinflammatory disease in mice [TRAPPC1 inhibits P53, P53 promotes Ferroptosis; validated; PMID 38234007]
FOXP3: FOXP3 promote the progression of glioblastoma via inhibiting ferroptosis mediated by linc00857/miR-1290/GPX4 axis [FOXP3 promotes Linc00857, Linc00857 inhibits miR-1290, miR-1290 inhibits GPX4, GPX4 inhibits Ferroptosis; validated; PMID 38561331]
CASP2: Acute silencing of caspase-2 enhances ferroptotic cell death in a mut-p53-dependent manner and can be rescued by ferroptosis inhibitors [CASP2 promotes GPX4, GPX4 inhibits Ferroptosis; validated; PMID 38429264]
LPCAT3: In conclusion, this study demonstrates that LPCAT3 improves osteoarthritis by regulating ACSL4 to inhibit chondrocyte ferroptosis, thus providing a novel target for the treatment of osteoarthritis [LPCAT3 inhibits ACSL4, ACSL4 promotes Ferroptosis; validated; PMID 38073444]
APPL1: Our results showed that APLL1 downregulation notably inhibited the viability of H/R-induced cardiomyocytes and promoted ferroptosis (P < 0.05, Fig. 5B-F) [APPL1 inhibits Ferroptosis; validated; PMID 38664788]
Sig-1R: Sig-1R activation reduced the iron accumulation and inhibited ferroptosis in spinal cord tissues after SCI in mice [Sig-1R inhibits Ferroptosis; validated; PMID 38763502]
PDP2: Autocrine phosphatase PDP2 inhibits ferroptosis by dephosphorylating ACSL4 in the Luminal A Breast Cancer [PDP2 inhibits ACSL4, ACSL4 promotes Ferroptosis; validated; PMID 38466744]
RNA_0025843: Circular RNA_0025843 Alleviated Cigarette Smoke Extract Induced Bronchoalveolar Epithelial Cells Ferroptosis [RNA_0025843 inhibits Ferroptosis; validated; PMID 38333774]
MEG3: LncRNA MEG3 suppresses erastin-induced ferroptosis of chondrocytes via regulating miR-885-5p/SLC7A11 axis [MEG3 inhibits miR-885, miR-885 inhibits SLC7A11, SLC7A11 inhibits Ferroptosis; validated; PMID 38236340]
BRCC36: HMGCR Promotes Pyroptosis in the Endoplasmic Reticulum and Inhibits Ferroptosis in the Mitochondria [BRCC36 promotes HMGCR, HMGCR inhibits Ferroptosis; validated; PMID 38178583]
MIR31: MiR-31-5p alleviates septic cardiomyopathy by targeting BAP1 to inhibit SLC7A11 deubiquitination and ferroptosis [MIR31 inhibits BAP1, BAP1 inhibits SLC7A11, SLC7A11 inhibits Ferroptosis; validated; PMID 38816686]
MIR134: MiR-134-3p targets HMOX1 to inhibit ferroptosis in granulosa cells of sheep follicles [MIR134 inhibits HMOX1, HMOX1 promotes Ferroptosis; validated; PMID 38166987]
MNT: MNT inhibits lung adenocarcinoma ferroptosis and chemosensitivity by suppressing SAT1 [MNT inhibits SAT1, SAT1 promotes Ferroptosis; validated; PMID 38831092]
